# ZSCAN22 (zinc finger and SCAN domain containing 22)

Organism: Homo sapiens
Source: ChEA3, GTEx co-expression library
Content: the 300 genes whose expression follows the factor's most closely across GTEx samples

Co-expressed genes (300):
ZNF526, GPN2, ZNF284, RBBP5, ZNF786, ZNF416, BCDIN3D, ZNF557, ZNF623, TIGD5, EIF1AD, ZNF490, PUSL1, INTS5, GMEB1, AASDH, ZNF317, ZNF408, AFG2B, PRR14L, ZNF324, CTU1, NVL, ZNF749, HDAC3,
SMG8, ZNF79, PALB2, CHTF8, ABT1, GEMIN7, ZNF324B, ADAT3, TFAP4, PCGF1, MRPL53, SPTY2D1, ZNF398, CCDC142, SART3, COX10-DT, EXO5, NR2C2AP, APEX2, ZBED4, HPS6, GPATCH1, ZSWIM1, KLHL18, TTC9C,
FBXO22, UQCC4, PRPF4, MED8, RPUSD2, PARS2, ZNF282, ZFP64, BLOC1S3, WDR4, GNB1L, FKBPL, RAB35, ZNF134, MED6, DNAJC9, CLP1, EXOSC2, NME6, TM9SF4, MED18, VMA12, ZNF81, MFAP1, NOP14,
CSTF1, C8orf76, ZNF619, MED1, ZBTB3, CENPBD1P, ZBTB24, KDM4A, BLOC1S4, PINX1, GRWD1, FBXO48, COMMD5, PSMD5, GAR1, TMPPE, TOR1B, ZNF581, TP53RK, TIRAP, SNRNP40, TIMM29, ZNF668, POP1, ZSWIM3,
ZNF696, RAMAC, LCMT2, ZNF45, ZNF225, YARS2, GPHRB, PPAN, ZNF417, CCDC137, TPRA1, MED17, FAM86C1P, LEO1, APBA3, PRCC, PUS3, TRAF7, KTI12, ZCCHC9, WDR89, AP4E1, ZBTB6, TGS1, METTL2A,
DLEU1, UTP14A, WDCP, ZNF296, GCC1, DHX8, LINS1, NOL11, PUS1, RCE1, MTG2, ZNF180, ZNF155, WRAP53, CDC23, ZNF830, ASB7, POMK, TEFM, ZNF283, FSAF1, GTF3C4, SIKE1, CHAMP1, UMPS,
POLH, SF3B3, MCM3AP-AS1, ZNF77, CYB561D1, UQCC3, ZNF845, UTP25, PARG, MRM2, METTL13, FAM156B, GET4, ZNF674, NOM1, SLC61A1, CDCA4, ZNF543, ZNF530, SLC7A6OS, TTI2, GATC, ZNF816, ZW10, HSD17B1,
TUT7, ERCC6, SHMT2, STARD5, REXO4, TNPO3, ZNF221, SMCR8, SCARNA12, TWNK, AMMECR1, CTCF, ATG101, RNF111, GNL3L, WDR36, ZNF805, ZNF669, RNF113A, RPS6KB2, C6orf47, DHX33, PMS2, CCNF, PSPN,
ZBTB9, ALKBH1, FAM86EP, A1BG-AS1, ALKBH4, KBTBD4, CHD8, PUS7L, MPLKIP, MED31, TREX1, NAIF1, DGUOK-AS1, AIRIM, ZNF773, PHF5A, DNAJC17, ZNF852, SERPINE3, POLR1G, DDX49, PHAF1, RRP36, PARP16, ABRAXAS2,
MARS2, ZNF770, SLX4IP, DDX55, ASCC3, NANP, UTP3, TOP3A, METTL18, ZNF341, ZBTB45, PGBD4, TTPAL, FASTKD3, NSMAF, ZNF654, SLC30A6, PHRF1, TRIAP1, FBXO28, SCYL3, PRMT5, ZNF550, DUSP11, RAB8A,
AGAP2-AS1, SLC35E2A, ISY1, DCLRE1B, PMS2CL, MGAT2, SNIP1, POGLUT1, CCDC134, NIP7, KDM2B, TIMM8A, ZNF561, MTERF1, TDG, AXIN1, SLC60A2, ALG6, TMEM186, VPS9D1-AS1, ZNF264, UFSP1, MED20, POP7, ZNF250,
GOSR1, GTF2H2C, SMG1P5, LYSMD1, HEATR6, DCTN5, ZNF777, TAMM41, DDX31, RTL10, VIPAS39, BYSL, OXSR1, PUS10, ZSCAN25, INKA1, WDR83, SMU1, HGH1, ZBTB33, RFC2, MRPS2, ZNF227, ATP7A, RBM4
